Gene list: HAO2
Species: Homo sapiens
Database: Enrichr library BioPlex 2017
Set type: proteins that physically interact with the named protein or belong to its complex
Resource: http://bioplex.hms.harvard.edu/

Genes (24):
EIF4G3, ASPSCR1, ZFTRAF1, RBPMS2, MIA3, TRIM33, PM20D2, PPM1A, TBL1X, BCOR, UBB, MIA2, HSPA8, UBAP2, ZNF703, STIP1, GSE1, RBPMS, TNIP1, SF1, SMG6, TBL1XR1, PPFIBP1, WNK1
